# TG(20:3n6/20:0/22:6(4Z,7Z,10Z,13Z,16Z,19Z))

Organism: Homo sapiens
Source: Harmonizome dataset HMDB Metabolites of Enzymes
Set type: metabolite
Association: protein-metabolite associations by manual literature curation
Measurement: association by literature curation

Genes (34):
- APOA1 (apolipoprotein A1)
- APOA4 (apolipoprotein A4)
- APOA5 (apolipoprotein A5)
- APOB (apolipoprotein B)
- APOC3 (apolipoprotein C3)
- APOE (apolipoprotein E)
- CD36 (CD36 molecule (CD36 blood group))
- CEL (carboxyl ester lipase)
- CES1 (carboxylesterase 1)
- CETP (cholesteryl ester transfer protein)
- CPT1A (carnitine palmitoyltransferase 1A)
- CPT1B (carnitine palmitoyltransferase 1B)
- CPT2 (carnitine palmitoyltransferase 2)
- DGAT1 (diacylglycerol O-acyltransferase 1)
- DGAT2 (diacylglycerol O-acyltransferase 2)
- LIPA (lipase A, lysosomal acid type)
- LIPC (lipase C, hepatic type)
- LIPE (lipase E, hormone sensitive type)
- LIPF (lipase F, gastric type)
- LIPG (lipase G, endothelial type)
- LPL (lipoprotein lipase)
- MGLL (monoglyceride lipase)
- MOGAT1 (monoacylglycerol O-acyltransferase 1)
- MOGAT2 (monoacylglycerol O-acyltransferase 2)
- MOGAT3 (monoacylglycerol O-acyltransferase 3)
- MTTP (microsomal triglyceride transfer protein)
- P4HB (prolyl 4-hydroxylase subunit beta)
- PLB1 (phospholipase B1)
- PNLIP (pancreatic lipase)
- PNLIPRP1 (pancreatic lipase related protein 1)
- PNLIPRP2 (pancreatic lipase related protein 2 (gene/pseudogene))
- PNPLA3 (patatin like domain 3, 1-acylglycerol-3-phosphate O-acyltransferase)
- PNPLA4 (patatin like domain 4, phospholipase and triacylglycerol lipase)
- SLC27A1 (solute carrier family 27 member 1)

Link: http://www.hmdb.ca/metabolites/HMDB53711
